exotropia
Homo sapiens, Harmonizome dataset HPO Gene-Disease Associations

Link: http://compbio.charite.de/hpoweb/showterm?id=HP:0000577
Set type: phenotype
Association: gene-phenotype associations by mapping disease genes to disease phenotypes
Measurement: association by data aggregation

Genes (18):
- TGFBR1 (transforming growth factor beta receptor 1)
- TBX1 (T-box transcription factor 1)
- EFNB1 (ephrin B1)
- SLC17A5 (solute carrier family 17 member 5)
- SLC6A8 (solute carrier family 6 member 8)
- TUBB3 (tubulin beta 3 class III)
- ACADSB (acyl-CoA dehydrogenase short/branched chain)
- MECP2 (methyl-CpG binding protein 2)
- TGFBR2 (transforming growth factor beta receptor 2)
- ATRX (ATRX chromatin remodeler)
- DPAGT1 (dolichyl-phosphate N-acetylglucosaminephosphotransferase 1)
- UBE3A (ubiquitin protein ligase E3A)
- CDKL5 (cyclin dependent kinase like 5)
- ADGRG1 (adhesion G protein-coupled receptor G1)
- COL4A1 (collagen type IV alpha 1 chain)
- KIF21A (kinesin family member 21A)
- PHOX2A (paired like homeobox 2A)
- BCOR (BCL6 corepressor)
